# CARDIAC MUSCLE

Organism: Homo sapiens
Source: Enrichr library TISSUES Experimental 2025
Set type: genes or proteins expressed in a tissue or cell type
Resource: https://tissues.jensenlab.org/Search

Genes (2306):
RGS2, CRH, TRIM67, HABP4, MSMP, STATH, SPPL3, PRDX1, ETS2, TMEM233, PIGT, GABARAPL2, CDH8, FAM107A, ANAPC10, RIPOR1, ZNF648, ADAM10, RBFOX2, FAR1, BHLHE41, KRT38, ACAD8, NDUFV2, ANP32B,
CCDC15, SCYL1, KDM3A, CMAS, RPS12, ANKRD33B, ANTXR1, YPEL3, PRR23C, PBK, IER2, IFI30, GNA11, PFKFB2, YME1L1, ATP6V0E2, UPP1, SAE1, PPP2R5A, HOXC5, TMEM63A, AKAIN1, CHRNB2, DDB1, APPL1,
PHYHD1, FBXO32, CACNA1E, SLC71A2, FNIP2, OGA, PRPF19, RND3, TOP2B, CDK9, TMEM88, PCDHAC2, PCID2, PIGK, AZGP1, ZNF415, HERC1, UBE2D4, TMA7, EIF2B4, WDR88, UQCRFS1, PARVA, LRRC70, SLAIN2,
GM2A, NAA20, NFYB, ZNF215, BCL6, CCDC107, CLDN12, FAM78B, FKBP9, STK25, SMR3B, SDC2, UBE2L6, CALD1, PRR36, ATOX1, CUEDC2, ELOF1, RPL31, RBPMS, ANAPC15, VOPP1, DLG1, C1R, HSF4,
PLCB4, QARS1, UBE2E1, HNRNPM, BIVM, PHAX, SMPX, RPS19, TOMM20L, CREG1, ANKRD61, ETFRF1, IER5, AKIRIN2, CDIPT, IRF2BP2, MRPL43, BLCAP, PIP4K2B, CALCRL, TXNDC12, ELAC2, FHL2, SQSTM1, ARPC4-TTLL3,
TMEM167B, RAB43, NFIB, CTRB1, ADGRE5, HLA-DRB5, PLSCR1, GABRE, CCNH, DYNLL1, SLC4A10, CATSPERG, STING1, SLC35A4, ATP1B1, KLHDC8A, FAM120C, FRMD4B, PDZD11, IDS, CELF2, ACO2, NKX2-5, LRRC20, PALMD,
PRMT8, RFTN1, PRKAG1, IL5RA, HSPA9, SNRNP200, NUP133, RETREG2, AKIRIN1, CNOT11, SLCO3A1, FGL1, VSNL1, RDX, TP53INP2, MCTS1, TRAPPC4, CLDN6, TMOD1, MYH9, DAAM1, PER3, NOAZFP, PRR33, IRF6,
FBXW4, DCTPP1, MICOS10, KCNJ16, VASP, PLEKHA2, AMY2B, IFT46, CMTM2, ACTR8, ADAMTS20, BLOC1S6, NINJ1, CDH2, CD82, SCD, WDR13, DAPK2, MARCHF5, TCEAL4, OTUD5, PBXIP1, PDXP, NSMCE2, SATB1,
DCHS2, TLK2, CLDN9, INPP5K, KRT37, DUSP22, ZFHX4, TUBG2, CA4, CLASP2, TMUB2, SEC11C, DIXDC1, CELA3A, CADM1, TLE5, NDUFA9, AGBL2, HYOU1, UBASH3B, UCN3, FOXN3, IFT43, NDUFB11, RETREG1,
SRSF4, CCL2, CCRL2, ILF3, PRR7, TERB2, NDUFAF8, ISYNA1, CYB5R1, SHMT2, PCYOX1, IQCC, HRNR, ANKLE2, DECR1, ETV1, TDRD1, CCDC160, CSNK1G2, UACA, HIPK4, CSRP3, ESR2, GFPT1, HAL,
ERGIC1, U2AF1L4, PFDN1, WLS, SDF2, SCFD1, CDC16, SSNA1, PIK3IP1, NDUFA3, VPS26A, KASH5, NIT1, ALYREF, RPS9, MED29, PRKAR2B, A1BG, H3C13, PRG2, ACVR1, SUOX, AP2S1, PITPNA, TLR9,
UBXN1, ZMIZ1, SLC25A11, SSTR3, COX6B1, EPHA6, KRCC1, ZBED1, PLXDC1, SAFB2, OR8S1, NELFCD, CTSS, ATP6V1B2, FBRSL1, SRRM4, KDM2A, C4BPA, TUBB4B, THBS1, MYH8, CCR9, DEPDC7, SRI, MRPS21,
OSTC, IRF3, POP7, SH3D19, DPPA2, ECPAS, CPVL, MAT2A, EFCAB10, MRGPRD, EIF3G, TIMM17A, TGFBR2, UBE2Q2, BAZ2A, BICDL2, RPP30, PSMD2, ALAD, STAT4, COMMD4, ARHGEF1, PJA2, KLF10, ATP13A4,
XIRP1, NNT, VAMP3, RPL7, ARV1, CRACDL, PPP2R5D, ATP5PF, SELENOH, PLEKHB2, CACNG1, SKP1, RPL18, ZEB1, TMEM135, NR4A1, LRRC52, GATA4, ZFP36L1, ALKBH5, CYP2W1, AKAP1, MRPL34, SULF2, PRTG,
DNAAF6, COL14A1, SPEG, TSPAN14, FBXO25, TIMM22, PROKR1, COQ3, IGFBP5, MRAP, CHGB, HNRNPU, CD93, RASEF, NDUFB9, TRIP10, PVR, NNMT, RPL22L1, MAPRE1, NR5A2, TLCD4, EPN2, ENSA, NID2,
LTBR, FBXO11, LOC102723553, TAF6, NDUFS4, HEYL, SRSF1, PYGM, PIK3R3, SRSF2, SMAD7, GFI1, NDUFB6, ISOC2, AGXT, ATP5ME, UBP1, POMGNT1, USP15, IKZF2, NAE1, UBE2B, MRFAP1L1, ZNF302, RABGAP1L,
LYZL1, TSPAN17, ZC3H7B, PPP3CC, CENPT, NDUFS1, MAP1B, APOO, FAH, TADA3, PABPN1, SERF1B, TMIGD1, ATP5MC3, TBX5, CRLS1, SYNPO2, SLC25A12, PPIB, A1CF, PSMA7, MYH1, ACAA1, SND1, FUCA1,
GATM, SDHC, TRDN, MEIOB, PTCH2, ARHGEF6, KLF9, NDST3, MYH7, APOBEC3C, ABLIM3, MAEA, DAB2IP, H1-4, RTCB, NME1, ASPH, CAPRIN2, NPTN, TACR3, MTSS1, BUB1B, STAT6, KREMEN1, WARS1,
HMGB1, TMEM147, EPB41L1, NFAM1, NIPSNAP1, COX14, FXYD7, LIPI, CDC37L1, TLN1, GIMAP4, NAA50, CCT4, MAP7D1, PPP1R12B, EPB41L2, LARP4B, SEPTIN8, TIA1, ARIH2, USP9X, ANAPC5, CLYBL, MTURN, MROH9,
NOP56, CILP, FAM171A2, H2AZ2, COL5A1, HNRNPF, TCEA2, FURIN, PDHX, LIMA1, TMEM204, SSR4, H2BC18, MPC1, ALDH2, VWF, ARHGAP10, MRPL1, PPP1R14C, PPDPFL, NT5DC4, SNX1, FZD9, USP8, CEP20,
RGL4, CORO1B, EDNRB, SLC25A4, RBM42, PCCB, PADI3, CYBRD1, TBL1XR1, PFKP, COMMD7, GOLGA4, AFF1, LARP7, GRAMD1A, TRAK2, PAGE3, GRAPL, TOB2, CYB5B, CARD14, CAV3, PLEKHO1, FAM219B, LYZ,
SPG7, SHISA9, MAGED4B, SYNE1, PAM16, ATRN, PRRG2, PMPCA, CPSF1, OLFML3, ITIH3, AP3D1, KIAA0232, KIF1C, LANCL3, CNPY1, SFRP1, MCF2L, SLC35B2, NPPB, MACROD1, ANKRD11, ARF3, ATP6V1C2, LMCD1,
TBCA, MTUS1, TWF2, ARRB2, B4GALT2, LTBP3, ZBTB47, TOMM40L, PPAN-P2RY11, TOMM22, ANXA5, LINGO4, ZNRD2, HLF, AKT2, TIMM10, PDZRN3, SNX7, CYB5A, COQ9, GTF2A2, NUCKS1, PATJ, EFEMP1, ANXA4,
LSM5, EPHX3, OCSTAMP, EGLN1, LMOD1, AKIP1, MARCHF10, FILIP1L, PAIP2B, EIF2B1, MFAP5, CCT3, ZYX, KMT2E, NMRK2, PLOD3, IRAK1BP1, RAB13, NKX3-2, ATP1A3, ADRM1, EFCAB3, YBX3, ARF4, RAD51C,
COL4A2, AP1B1, GOLPH3, SMIM19, PPP2R5C, XKRX, CCDC198, LOC400499, STARD10, PPARGC1A, SLC16A6, NANS, MINK1, DOK5, NLRP9, RAB3A, TAF4B, HBEGF, PHOSPHO1, APOBEC3A_B, GOT2, RBMS1, NISCH, FASTK, BZW1,
RPRD1B, NDUFB5, STXBP1, PHLDB1, BTBD2, AKAP8L, MED9, ABI3BP, RASL11B, SPATA21, PLEKHD1, RAB9B, CES1, GABRR2, ATXN7L3, NAT9, COLGALT1, RTL8A, QRICH1, SPZ1, SRP19, TRAP1, HAMP, RPL35A, FITM2,
LAMA2, KLF16, ATG4B, ZFP36, XPR1, UBTF, TMCO1, COPA, TMEM59, GPAA1, H3C7, LGALS1, DPF2, RAMP1, CD302, PSMA3, PGM5, ECI1, PRKAA2, DHRS9, VIM, PTMS, ABI2, UBE2U, TMED6,
WDR83OS, VPS51, STOM, MBNL2, NAA38, TMEM109, SLC3A2, RANBP9, ZNF664, KIF21B, TYRP1, AP2B1, NT5DC2, TRIM63, DUS1L, FHIP1B, FAAP24, COX11, PTP4A1, ARGFX, DIS3L, YIF1A, RRP36, CCDC8, AS3MT,
PALS2, IMP4, IQCJ, NFYC, NPC2, MB, KCNK16, FITM1, FAM114A1, BLOC1S2, GLYAT, POLG2, TAGLN, SNAPC4, CCSER2, HSPH1, MLYCD, MBD3L4, TRAK1, SREBF2, HMGN1, UBE2D1, PRP4K, DGCR2, MGST3,
CFAP157, SLMAP, EPHA10, IL20, ORMDL3, ABCC9, ZNF544, RHOQ, STRN4, UNC93A, HTR1A, VDAC3, GNG11, OAF, F3, PRDM8, FRG1, OGFOD1, GPR82, EIF2A, STX8, CRYBA2, SRL, SLC40A1, FNDC5,
RBBP7, GPC1, HMCES, EIF2S3B, LRRC4C, SHOC2, DRC10, HNRNPK, DMD, CTSK, SUGP2, FGF7, ARFGAP3, ASAH1, CCDC172, CALML6, FREM2, WDR48, ETS1, MCFD2, ATP6V1D, EIF4A1, SORT1, SPAG16, THRAP3,
COPG1, GLO1, MRPL39, RARRES2, HTATSF1, MAGEF1, TMEM134, CDCA7L, MYH7B, TMEM47, LRRC32, HIF1A, ARF6, FIS1, MSRB2, NFIX, GSK3B, FASTKD4, GNL2, CCL21, CBX5, SNAPC3, GFRAL, ABHD12, HRC,
STK40, CHRNA4, BCAP29, EIF1, ENOPH1, TAS2R60, FBXO3, ATP5MK, PUM1, GARIN6, CERS2, KCNJ3, HMGN4, RSRC2, NDN, BBS2, PCSK1, KCTD2, MPST, MYL3, PLN, PDGFRB, CLPTM1L, GASK1B, VAV1,
UQCRQ, PLEKHG4, FUS, PCDHB12, PUM2, CLCN3, PER1, ABCD3, ASB2, SCPEP1, DNASE1L1, RPL34, KXD1, ATP5PD, CITED2, TRIQK, POLR2I, TMEM106C, THSD4, RNF123, CD58, RNPEPL1, ANP32A, PTBP1, RBIS,
KCNH7, GABARAP, KIF25, PODNL1, RNF185, RNF4, RTP5, FASTKD2, SPRY3, COX4I1, FSIP2, PLPP2, CCDC92, MYL11, OXCT1, LAMTOR5, PLPP1, DPYSL3, ZNF547, GPR63, MRPL33, ANKRD34B, JCHAIN, RPL7L1, KANK1,
ATP2A2, NR2F2, THOC5, APOD, PDZD9, ELMO2, FLT3, DGCR6L, SRSF11, MAST4, IFT27, TPM2, EXT2, HERC3, SPHKAP, KRIT1, GALNT2, DYSF, NECTIN4, MKNK1, SF3A3, IDH2, TAF9B, MARK3, ZNF638,
MYL7, SOST, DHRSX, TGM5, ARL13A, ECHS1, MYPN, MTERF3, FNBP1L, CTSD, VAT1, ADIRF, SLC2A4RG, RAB18, PDCD5, GSPT1, TMEM69, ZNF391, LAP3, DIAPH1, SF3B2, SEPTIN7, ID3, LSMEM2, ZC3H12D,
GNAO1, USP50, GFUS, ECM1, TMEM126A, QPRT, SYNGR4, PRRX1, DNAAF1, ATRAID, ADCY4, STMN1, EPHB4, MBD5, SORBS3, SH2D5, ARHGEF38, TIGD3, ESYT2, PRMT1, CD9, SLC30A4, ZSCAN18, OCA2, RPS19BP1,
LEFTY1, RPL6, SYNGR2, TNIP3, HNRNPA0, AHCYL1, GJA1, CAV2, RNF5, RPL29, NDUFS3, COLQ, LLPH, SLC6A17, RHBDF1, ALLC, ARPC3, FEZ2, PGAP6, UBE2D2, COX7B, PPFIBP1, RDH11, AOC3, PLCH2,
TMCC1, EIF3K, POMT1, ATOH8, RPS23, CCND3, PRPF31, GINM1, ITPRID2, SNURF, SUN2, DMWD, MCM3, TRAPPC1, COA3, ORMDL1, AK3, ATP6V0B, OMD, ANAPC13, TNNT2, RABL6, USP47, BTBD6, WDR26,
ZDHHC14, EFTUD2, IAH1, SPAG5, KIAA2013, KLHL1, RTL4, MYO1A, RBM34, NDUFA8, PPP2R3A, DDIT3, SPAG7, SEPTIN5, FOXA3, IGFBP4, SNX2, ACADM, RABGAP1, IQCF5, KCNJ8, BCAS2, GIMAP7, FBXO8, NFX1,
LCT, MAP4, FAM180B, RPL22, H2BW2, NR1H2, ECH1, SMG5, CHTOP, PEAK1, CD68, SLC27A6, APBB3, LOC112694756, ACTR1B, SEC22C, SEPTIN12, STX12, RAB5IF, ISCA1, YPEL4, PSMD13, PTPN11, S100A9, TCTA,
NDFIP1, SLC1A3, LUC7L2, CAVIN2, UBAP2L, DES, BCL2L1, COX7A2L, EZH1, RPLP0, COPG2, CLNK, MDFIC, NTAN1, LRRC31, ARAP1, PFKM, RPF1, SRPX, SEPTIN11, FOLR2, STX19, NDUFA6, MRPS23, NCDN,
C1GALT1, CCDC159, PRMT5, MAGEH1, CRELD1, TCEAL8, KLF6, NDUFA5, SELENOM, FAM13B, CD163, CIMIP2A, PPEF2, SLC24A4, LYZL2, CNTN2, SF3A1, GOLT1A, C2CD4B, WDR82, QDPR, PXT1, PITHD1, VPS13D, TGFA,
DUOXA1, PIAS3, ABCA8, MECR, MAGED1, PFKL, MBD3L5, SEC31A, LMAN2, CD74, FLNC, ZNF32, UQCRC1, FMOD, ZDHHC8, CCDC42, CTDSPL, MRPS22, ABCD4, SESN1, IRF9, TMEM50A, UBL5, ACSS2, SCN1B,
BCKDK, PCOLCE2, ADIPOR1, KHDC3L, GADD45A, RPL37, RAI2, DNAJC21, GAA, SKA2, POLD2, TXNDC5, ALDH1A1, PUDP, MTRES1, MT1E, APLP2, GJB6, ATP5MC1, CISD3, COG2, ATF7, SDHD, ACYP2, TEX9,
ELOB, ULK3, COMMD6, TERF2IP, USP46, PDE7A, LENEP, RPS29, AGPAT3, TSEN15, BAG3, GMPR, STX5, TNFRSF17, PSME3, KAT8, GPR88, SPIC, ITSN2, PKIB, SEC11A, HMG20A, PERP, KRT40, NUP98,
COX6A2, CSGALNACT1, NUTF2, MAPKAPK3, S100A11, H1-0, SLC25A46, SF3B3, MYOM2, CETN3, PXMP2, DRG2, HEATR9, TAAR1, TM2D1, PREB, HTRA1, HOXB9, CKAP4, DACT2, RACK1, SEPTIN10, ITGB1, TKT, CZIB,
YIPF5, KRTAP21-3, HSPB3, RAN, TOMM7, MYO1H, LGSN, PCBP3, MYH6, WBP2, FAM186A, OSTM1, IRS4, HGSNAT, RFX5, PLBD1, CTDSP1, FCHO1, ADD1, KANK4, HDGF, TCEA3, TNNI3, ZNF660, ADAD1,
JUN, FBXL5, HSD17B11, DCTN1, PLOD1, SPOP, CAPZA2, ECT2L, BORA, PTPRM, SCN5A, OSBPL9, MEF2D, DNAJB12, CDK5RAP1, MKRN1, CNN1, CDH13, LACTB2, CKM, SGO1, NKIRAS2, AGFG1, PLA2G10, RPS24,
COQ8A, MTCH1, SNRPB2, DNAJA1, GPR137C, OXA1L, OR2AK2, GAS2L3, GPS1, ARHGAP31, CBFB, ENTPD4, KBTBD2, CS, PITPNB, RETNLB, TNFAIP2, CYSTM1, SYNM, POLR2B, KPNA7, TMX2, SRPRA, TEAD2, TMBIM4,
SCARB2, RPS16, CAVIN4, CCNP, ACSL1, AQP11, ARHGDIB, ANXA2R, ICA1, TMED5, TANC1, MTERF4, KLF4, BCCIP, KIDINS220, DAB2, HYAL2, CNOT7, RAB11A, FKBP1A, FBXO21, CMC1, RAPGEF1, NLRP7, DPM3,
FAM193B, PHKB, TPT1, ARHGEF28, PTP4A3, HSPB6, RBM23, LDB3, UQCRC2, ARPP19, SMG7, LDHAL6A, SAP30BP, CD59, PRRT3, VAMP2, RPL3, WEE1, SMN2, YPEL5, DNAI4, PTGES3, COPS5, MED17, PIK3C3,
SFXN4, KLHL25, INTS3, SEPHS2, NDUFS7, S100A8, IFI16, KDM5C, ACSL4, SGCE, FPGT-TNNI3K, AP3M1, APRT, PSD3, SLC25A28, GANAB, DEDD, NUB1, TEF, WDR45B, ZNF146, TMEM185A, B4GALNT3, GPD1L, RNF103,
PRSS36, ARHGEF17, CHD4, COQ4, ADAMTS5, CIRSR, OTOP1, CRIM1, PEF1, DSG2, BARHL1, NDUFB7, PCDHB11, YAF2, MCTP2, GSTM3, PTDSS1, STAT2, MED25, FBXO40, TCAF2, MBD3L2, COMMD8, CSNK2A2, TCAIM,
MTA1, MYCBPAP, PODXL, UNG, FOXJ3, TPPP3, NIFK, ANAPC16, SDF4, ACOT2, ECI2, CES2, TAF1C, MYBPHL, KDM1A, STK32B, CBR1, PIP4P1, MORF4L2, ARL6IP1, ZNF837, FGFR1OP2, HAUS4, PPP1R8, RPL13A,
CD320, KRT71, GPR137B, TNFSF4, COL16A1, RSRP1, UQCR10, RAP1A, PLCL1, NDUFB10, NCAPH, PABPC4, USP39, DNAJA4, NONO, CUL4A, CTSH, GCDH, ALAS1, ITGA9, VSIR, TMEM263, BMP3, RMP64, MBD3L3,
DLGAP1, SNX13, HOXC8, TMEM248, WSB1, GALNT11, RHOBTB3, MYH15, MICAL2, CLPSL2, IFI27L2, CTSL, KLHL24, ANXA2, LETMD1, ARAF, KLHDC2, TXNL4A, CYTH2, POLR2E, ZNF385B, SNAP47, SLC44A2, CTIF, TMEM179B,
VWA2, APOA1, MYOM1, NIPSNAP2, LSM1, PPP2R3B, PPP6R1, UBL7, E2F4, PKIA, ATP5F1A, CD36, VPS39, LRRFIP1, SPARC, SELENOK, SEC61B, FARP1, HIBADH, TPD52L2, ADAM9, MAPRE2, CHCHD3, PARM1, EXOC3,
USB1, NDUFS8, B3GALNT1, RNF20, PPP1R1A, LOXHD1, TSACC, PRDM14, DUSP3, ESRRA, TMEM101, SGCB, RNPS1, RASGRP3, PRPSAP1, UQCRB, RTN4, ADCY5, ABHD2, CNBP, DNASE2, DERA, GTF2I, TMED3, KGD4,
SEL1L, ZNF768, FBXW11, INTS10, TNS2, H3-4, FKBP2, COXFA4, EOMES, CRIP3, RPL36AL, ADM, SRSF6, MYL4, KRT8, SMDT1, MYBPC3, PCGF3, USP19, PRR23A, LZTR1, EPDR1, SLC67A1, CLPTM1, GUCY1A2,
TBX20, TBX19, PTPN22, LZIC, DPY19L4, DHX9, LAMTOR1, VKORC1, LSP1, GMPR2, DYNLL2, TMEM176A, CDK5RAP2, CCDC82, METTL17, HADH, LMNA, SLC4A8, MAD2L1BP, LDHD, MRPS27, HLTF, TMEM229B, RPL4, CACNA2D1,
MAP4K3, SUPV3L1, VEGFB, SMOC2, TDP2, LRRC3, FARSA, ASAP1, PNPLA4, DPY19L2, CLINT1, MRPS24, CBY1, TMEM14C, CD151, FGGY, LYPD6, FOXD3, TRAFD1, ZCRB1, IL32, DYNC2I2, COA5, TMEM167A, GSTO1,
CCNG1, MPPE1, SIVA1, RSAD1, ZRANB3, RXRB, PAPOLB, CTDSP2, EMP1, RPS27L, CABP5, FUBP1, LPAR6, TUSC2, NPM1, PLSCR4, IARS1, PCSK4, TNPO1, OR10AD1, SBK3, PRPF3, UBE2A, AKR1C3, C1GALT1C1,
SGCG, HTN3, RAPGEF2, ABHD18, LRRC4, FKBP1C, DYM, PCGF5, STARD3, SORBS2, NDUFV1, SPAM1, ARGLU1, NDUFB8, HNRNPAB, SCGB1D1, PPT1, SHISA5, MTIF3, TMSB4X, KRTCAP2, MT1X, TM9SF4, MTSS2, RNF126,
SMNDC1, DENR, LRRC15, TCAF1, ATG4D, EIF3L, RYR3, ADSS1, ATP5IF1, DYNLT3, ZNF80, PIGC, TEAD3, TINF2, DYNLT1, IGFBP7, CCND1, MRPL55, DBX1, CMC4, POP5, BACH2, ARHGAP5, PLA2G5, RAB4A,
DLX3, SYF2, EIF5B, PBX3, B3GALT2, NEBL, PPIF, TGOLN2, ZFR, TAB2, PIP5K1A, RNF14, CPA1, DHRS3, ATP5MJ, FLNA, BEND4, EPHA1, MAGED2, FABP3, GLRX, MT2A, RBPJ, UBE2V2, TSPAN7,
TAF1D, FRA10AC1, MYOZ2, SRP14, DRC7, METTL3, MRPL41, NMNAT2, SLC5A1, TSPAN12, MRPL16, WDR59, COPS7B, SEC23A, CATIP, CAP1, ZC3HAV1L, ETFB, CCDC50, PNLIPRP3, BUB1, TAGLN2, RPLP1, RRAS, PSME2,
PCBP4, GRXCR2, RASL12, DHX36, SNX8, SELENON, COXFA4L2, PSMC2, NDUFA1, DAZAP2, MGMT, UBQLN1, TMEM164, UCHL5, TFEB, CIPC, UQCRH, FBXW9, RAB7A, KIFC3, MOAP1, HNRNPL, CEP85, CNN2, COL6A1,
SARAF, OVCH1, SERPINB1, SLC25A6, SWI5, ATP5F1D, PIAS1, P2RX1, TCEA1, NUMB, FAM162A, ZNF736, MYL2, ZNF530, P4HTM, SERBP1, POLD4, ERGIC2, TEX2, SPRY2, FPGS, EIF4E1B, LTBP1, MLLT10, ATP6V1E1,
CTNNAL1, CDK10, SELENOS, FCER1G, GGNBP2, SSMEM1, SFRP4, ADI1, ZBTB38, PKP2, SEPTIN9, MCCC2, RNF7, P4HA3, LRPAP1, MANF, SCRN1, PCSK6, UBR7, COMT, LPL, KHDRBS1, SNCG, GPR62, CYBA,
NDUFS6, PPARA, PLK4, MTA3, PRCP, RPL19, ECSIT, MDH2, COPS3, MADD, ADGRF5, ETFDH, MS4A8, MFGE8, MTPN, JMJD8, NECAB3, LRRFIP2, PTOV1, MOB3B, ACSM1, CEBPZOS, GLMP, ATP5MG, CCKBR,
UBA7, TINAGL1, TMSB10, SCRN3, KCNJ13, CLIC5, NDUFB4, NOBOX, TMC5, NEK9, BPIFB6, AFAP1L1, TOMM20, ZRANB2, STX4, AGTRAP, MYF5, SURF4, TMEM128, CST3, SCN1A, NLRP4, ZDHHC4, ITM2C, CCDC3,
RBM11, TIAL1, HACD1, PLVAP, NR2C1, COX7C, ANKRD1, ANP32E, EEF1B2, EMC4, TMT1B, TSPAN18, COX5A, G6PC3, CHMP1A, MLLT11, H1-2, USP28, ANGPTL1, AP2A1, TMEM222, TSC22D3, ANKH, LEMD2, KRTAP23-1,
CNTN3, KIF20B, MFSD1, SSU72, UBE2Q1, ATP5PO, KLHDC8B, CYP2J2, ZC3H14, EMX1, COX16, BOD1, TUBB6, ADGRG4, NDUFA11, HOMER1, DPF3, MCCC1, LYNX1-SLURP2, MFF, IMMT, APOL3, RAP1B, YPEL2, RRAGD,
HDAC11, FAM3A, DIRAS1, FYN, CCDC184, GLRX3, SCCPDH, RPL18A, SYNPO2L, TRA2B, REG1B, GDE1, ART5, SLC52A1, ARF5, TBC1D7, KCNIP2, HDDC2, OIP5, STAB1, TNNI2, TRIM55, FAM228B, ITGB1BP2, DCAF11,
SMCO1, DDX41, RPS8, YWHAE, TRA2A, CCNL1, HYAL4, OR51T1, DNA2, TM9SF2, FABP4, SNRNP25, FGF12, CHRM5, TSC22D1, MRPL10, AKR1B10, SLC25A5, LRPPRC, MARCHF3, MITF, CDCA7, CPB1, HINT1, DDX23,
SIRPA, XRCC6, SSRP1, H2AC12, LMBR1L, ZNHIT3, EFEMP2, RHOG, HNRNPH3, RTL8C, AIF1L, HARS1, LHFPL6, CEACAM21, ECHDC1, SLC35F4, DGLUCY, NDUFB3, POLR2L, NLRC4, ELOC, DEXI, PSMC5, KCTD12, SMIM7,
NFU1, NDUFA10, CES5A, SYPL1, PRR23B, ZP2, PPP1R16A, COX7A2, RECQL, TNFSF10, FBXW5, B4GALT3, OPCML, LRRC69, DPM1, UBE2R2, FXR2, RNF220, BCKDHA, TALDO1, CRIP2, NKPD1, COX15, NDUFS2, PPIG,
CTSC, PPIL1, HACL2, LIME1, ACTR2, HM13, RWDD1, MNAT1, LDHA, PGRMC1, FEM1B, RBM3, AP2A2, PNPLA2, BMP10, CPXCR1, HNRNPA2B1, MRAS, SLC15A5, AKAP13, ZNF593, SRRM2, IPO13, FOXRED1, DNAH10,
C1QB, KLF13, ATP13A3, TMX3, GGPS1, PLEKHM2, PARVB, CRKL, MLEC, HLA-C, HSD17B12, OTP, PEX19, GOT1L1, TMPRSS4, PPP1R3A, CHMP2B, GAMT, GNA12, FBXL3, SRSF5, RPL37A, MAPDA, JPH2, KNCN,
ANTXR2, RAMP3, GTF3C5, CPSF6, RNF187, TACR2, EFNA1, RBM24, MRPL42, NDUFA13, ATP5MF, ZNF226, SLC38A11, TEAD1, TIE1, GPS2, GNA15, TMEM203, MTIF2, CDC42SE1, PPM1G, TMEM215, CYP2B6, FHDC1, CTNNBIP1,
HSP90AA1, SLC39A13, SEPHS1, TAF5, CHRNE, USF2, THOC7, CACNA2D3, IGFBP2, WSB2, ACADVL, MARCHF6, PLXNB2, CORO6, NUPR1, ZNF207, NCAPH2, GALNTL6, HEG1, ELP5, JAM2, HCRT, SLC41A1, SNX17, NPEPPS,
DYNC1LI2, NUDC, CD44, DMTN, PDK4, ARFGAP2, ACTR10, PDZRN4, DYNC1LI1, TMEM14B, TFCP2, CARHSP1, ACOT11, AMT, CCDC27, MTA2, TYK2, VPS8, FAM177A1, UBA3, SCOC, PSMB7, ITGA7, STAT1, PAIP1,
TECRL, MFN1, SLC71A1, CRY2, CFL2, CAPN2, TMEM196, KLRB1, ATP6V0E1, MRPL15, DCAF6, RRAGC, G0S2, MED10, CIRBP, MED15, CHCHD1, TATDN3, SELENOW, CCNB1IP1, MAP3K19, OR10Q1, IFT22, LRP10, DTX3,
GYG1, OSER1, PTN, ITGB1BP1, CPM, S100A1, CKAP5, ZDHHC7, ZNF358, AIM2, EPHX1, SERPINE2, RDH14, OARD1, PKD1, TBC1D17, ICAM2, CCS, XRN2, CST9, CKMT2, GLYR1, MRFAP1, DRICH1, PFDN4,
BABAM1, CPNE1, HSF1, CACNA2D4, PERM1, GLI2, PMAIP1, RSRC1, SC5D, GID8, PLEKHA7, LRATD1, HIGD2A, HDAC2, EIF1B, LYRM1, HSDL2, SSPN, EPN1, RCOR3, SH2B1, TMEM129, THY1, PNLIP, ZNF474,
CAMTA2, HNRNPC, SIDT2, SEMA6C, EPRS1, TAF11, ANO6, TRMT2A, TMEM176B, ST3GAL4, GOLIM4, SAFB, SUCLG2, MTFR2, PSMB5, CHST8, SLC2A4, SMPD1, GGA2, MPV17, PRPS1L1, CINP, ATP6V0C, NDFIP2, HNRNPD,
CNOT2, RERE, SLC9D1, IFRD2, TBC1D21, PURG, ACOT1, LZTS2, DHX15, GRB2, ATP6V0A1, DNAJB2, SNRNP27, FBXO9, LSM14B, PDXDC1, SMARCD2, PNMA1, XBP1, MRPL24, MRPL3, DDX19A, H1-1, CD99, POLE3,
SREBF1, STXBP3, ZBTB37, URI1, FOSB, PALLD, SLC43A3, RHOA, COQ10A, F13A1, FBH1, KARS1, HCFC1R1, METTL26, ZNF541, OR4K15, PARP6, PSMD10, ZSWIM7, ILF2, H3-3B, RBPMS2, TMEM256, NDUFA12, PDGFRA,
TMEM35B, SORBS1, KIF14, RAB28, ADHFE1, CLU, TMC2, COX7A1, ITPRIP, COX5B, TP53I13, MIMS1, COX6C, TMEM116, RIBC1, LOC102724023, KCNIP1, RNPC3, BTG2, PPP1R12C, SUCLG1, AGL, DENND5A, PIF1, CDV3,
ZCCHC17, NDUFS5, NHERF2, SAMM50, TNFAIP8L2-SCNM1, CFAP46, PSME4, PEPD, TM4SF5, RIN1, COL6A3, LUM, ITGB8, LMNB1, ASB11, ADAMTS1, FSTL5, MUC3B, FSTL4, ETF1, DPT, EIF4A3, ZNF706, POLE4, RPL11,
NDUFB1, SELENOF, VEGFD, KRTAP8-1, RAMP2, SRGN
